Organism: Homo sapiens
Source: DGIdb

Targets (6):
- MAPK14 (mitogen-activated protein kinase 14): inhibitor; GuideToPharmacology
- EGFR (epidermal growth factor receptor): inhibitor; GuideToPharmacology
- WNK1 (WNK lysine deficient protein kinase 1): inhibitor; GuideToPharmacology
- FYN (FYN proto-oncogene, Src family tyrosine kinase): inhibitor; GuideToPharmacology
- CSK (C-terminal Src kinase): inhibitor; GuideToPharmacology
- LCK (LCK proto-oncogene, Src family tyrosine kinase): inhibitor; GuideToPharmacology

Compound: PP1
